Organism: Gallus gallus
Source: miEAA, miRBase Seed family mature

microRNAs (1):
gga-miR-6566-3p

microRNA set: AGCAGGC
